Compound: HG-9-91-01
Species: Homo sapiens
Database: DSigDB
Evidence: kinase inhibitor profiling, LINCS panel

Targets (153):
- ABL1: 0.0% of control activity at 10uM; 0.1% of control activity at 10uM; 0.4% of control activity at 10uM; 0.2% of control activity at 10uM
- ABL2: 0.2% of control activity at 10uM
- ACVR1: 0.2% of control activity at 10uM
- ACVR1B: 2.2% of control activity at 10uM
- ACVR2A: 2.8% of control activity at 10uM
- ACVR2B (activin A receptor type 2B): 3.4% of control activity at 10uM
- ACVRL1 (activin A receptor like type 1): 9.4% of control activity at 10uM
- ALK: 0.4% of control activity at 10uM; 7.6% of control activity at 10uM
- AURKA: 0.4% of control activity at 10uM
- BLK: 0.1% of control activity at 10uM
- BMP2K: 8.8% of control activity at 10uM
- BMPR1A: 0.6% of control activity at 10uM
- BMPR1B: 0.0% of control activity at 10uM
- BMX: 3.6% of control activity at 10uM
- BRAF: 5.2% of control activity at 10uM
- BTK: 0.2% of control activity at 10uM
- CDC42BPA: 1.1% of control activity at 10uM
- CDC42BPB: 1.6% of control activity at 10uM
- CDC42BPG (CDC42 binding protein kinase gamma): 0.0% of control activity at 10uM
- CDK4: 2.0% of control activity at 10uM
- CHEK2: 11.0% of control activity at 10uM
- CIT: 2.9% of control activity at 10uM
- COQ8B: 11.0% of control activity at 10uM
- CSF1R: 0.5% of control activity at 10uM; 0.6% of control activity at 10uM
- CSK: 0.2% of control activity at 10uM
- CSNK1E: 1.0% of control activity at 10uM
- DCLK2: 9.7% of control activity at 10uM
- DCLK3: 0.2% of control activity at 10uM
- DDR1 (discoidin domain receptor tyrosine kinase 1): 0.2% of control activity at 10uM
- DDR2: 6.0% of control activity at 10uM
- DMPK: 0.5% of control activity at 10uM
- DSTYK: 4.0% of control activity at 10uM
- EGFR: 0.1% of control activity at 10uM; 1.4% of control activity at 10uM; 1.2% of control activity at 10uM; 0.4% of control activity at 10uM
- EPHA1: 0.0% of control activity at 10uM
- EPHA2: 0.1% of control activity at 10uM
- EPHA3: 0.2% of control activity at 10uM
- EPHA4: 0.0% of control activity at 10uM
- EPHA5: 1.4% of control activity at 10uM
- EPHA6: 0.0% of control activity at 10uM
- EPHA7: 15.0% of control activity at 10uM
- EPHA8: 0.1% of control activity at 10uM
- EPHB1: 0.1% of control activity at 10uM
- EPHB2: 0.0% of control activity at 10uM
- EPHB3: 0.0% of control activity at 10uM
- EPHB4: 0.0% of control activity at 10uM
- EPHB6: 0.9% of control activity at 10uM
- ERBB2: 0.0% of control activity at 10uM
- ERBB3 (erb-b2 receptor tyrosine kinase 3): 0.0% of control activity at 10uM
- ERBB4: 2.0% of control activity at 10uM
- FES: 0.8% of control activity at 10uM
- FGFR1: 0.2% of control activity at 10uM
- FGFR2: 0.3% of control activity at 10uM
- FGFR3: 0.5% of control activity at 10uM; 0.7% of control activity at 10uM
- FGFR4: 0.1% of control activity at 10uM
- FGR: 0.1% of control activity at 10uM
- FLT1: 5.3% of control activity at 10uM
- FRK: 0.0% of control activity at 10uM
- FYN: 0.0% of control activity at 10uM
- GAK: 4.0% of control activity at 10uM
- HCK: 0.2% of control activity at 10uM
- HUNK: 2.4% of control activity at 10uM
- IRAK1: 15.0% of control activity at 10uM
- JAK3: 0.0% of control activity at 10uM
- KDR: 11.0% of control activity at 10uM
- KIT: 1.6% of control activity at 10uM; 0.0% of control activity at 10uM; 7.4% of control activity at 10uM; 0.8% of control activity at 10uM
- LCK: 0.4% of control activity at 10uM
- LIMK1: 0.0% of control activity at 10uM
- LIMK2: 0.0% of control activity at 10uM
- LRRK2: 5.8% of control activity at 10uM
- LTK: 2.4% of control activity at 10uM
- LYN: 0.0% of control activity at 10uM
- MAP2K2: 8.7% of control activity at 10uM
- MAP2K3: 8.4% of control activity at 10uM
- MAP2K4: 6.6% of control activity at 10uM
- MAP2K5: 0.8% of control activity at 10uM
- MAP3K10: 11.0% of control activity at 10uM
- MAP3K19: 3.0% of control activity at 10uM
- MAP3K2: 2.8% of control activity at 10uM
- MAP3K20 (mitogen-activated protein kinase kinase kinase 20): 2.7% of control activity at 10uM
- MAP3K3: 0.5% of control activity at 10uM
- MAP3K7: 15.0% of control activity at 10uM
- MAP4K1 (mitogen-activated protein kinase kinase kinase kinase 1): 1.9% of control activity at 10uM
- MAP4K2: 0.4% of control activity at 10uM
- MAP4K3: 4.1% of control activity at 10uM
- MAP4K4: 1.8% of control activity at 10uM
- MAP4K5: 0.7% of control activity at 10uM
- MAPK10: 0.0% of control activity at 10uM
- MAPK11: 0.0% of control activity at 10uM
- MAPK14: 0.1% of control activity at 10uM
- MAPK7: 0.1% of control activity at 10uM
- MAPK8: 0.0% of control activity at 10uM
- MAPK9: 0.0% of control activity at 10uM
- MARK1 (microtubule affinity regulating kinase 1): 3.1% of control activity at 10uM
- MARK2: 1.2% of control activity at 10uM
- MARK3: 1.0% of control activity at 10uM
- MET: 13.0% of control activity at 10uM
- MINK1: 4.8% of control activity at 10uM
- MYO3A (myosin IIIA): 2.2% of control activity at 10uM
- MYO3B (myosin IIIB): 4.3% of control activity at 10uM
- NEK10: 0.0% of control activity at 10uM
- NUAK2: 1.8% of control activity at 10uM
- PAK1: 1.0% of control activity at 10uM
- PAK5: 1.2% of control activity at 10uM
- PAK6 (p21 (RAC1) activated kinase 6): 3.4% of control activity at 10uM
- PDGFRA: 9.4% of control activity at 10uM
- PDGFRB (platelet derived growth factor receptor beta): 0.0% of control activity at 10uM
- PIK3C2B: 0.1% of control activity at 10uM
- PRKACA (protein kinase cAMP-activated catalytic subunit alpha): 2.9% of control activity at 10uM
- PRKACB: 2.1% of control activity at 10uM
- PRKCE: 7.0% of control activity at 10uM
- PRKD1 (protein kinase D1): 1.2% of control activity at 10uM
- PRKD2: 0.6% of control activity at 10uM
- PRKD3: 9.4% of control activity at 10uM
- PTK2B: 3.6% of control activity at 10uM
- PTK6: 0.0% of control activity at 10uM
- RET (ret proto-oncogene): 0.1% of control activity at 10uM; 0.4% of control activity at 10uM
- RIPK2: 0.2% of control activity at 10uM
- RPS6KA1 (ribosomal protein S6 kinase A1): 13.0% of control activity at 10uM
- RPS6KA2: 5.6% of control activity at 10uM
- RPS6KA3: 1.6% of control activity at 10uM
- RPS6KA6: 3.3% of control activity at 10uM; 4.9% of control activity at 10uM
- SBK1 (SH3 domain binding kinase 1): 3.2% of control activity at 10uM
- SIK1: 0.5% of control activity at 10uM
- SIK3: 1.0% of control activity at 10uM
- SLK: 0.1% of control activity at 10uM
- SRC (SRC proto-oncogene, non-receptor tyrosine kinase): 0.0% of control activity at 10uM
- SRMS: 4.2% of control activity at 10uM
- STK10: 0.0% of control activity at 10uM
- STK16: 1.4% of control activity at 10uM
- STK24: 1.6% of control activity at 10uM
- STK25: 7.2% of control activity at 10uM
- STK26: 0.9% of control activity at 10uM
- STK32A: 5.8% of control activity at 10uM
- STK32B: 3.4% of control activity at 10uM
- STK35 (serine/threonine kinase 35): 6.0% of control activity at 10uM
- STK36: 0.0% of control activity at 10uM
- TAOK1: 0.0% of control activity at 10uM
- TAOK2: 0.0% of control activity at 10uM
- TAOK3: 0.1% of control activity at 10uM
- TEK (TEK receptor tyrosine kinase): 0.2% of control activity at 10uM
- TESK1: 0.0% of control activity at 10uM
- TGFBR1: 0.0% of control activity at 10uM
- TGFBR2: 2.6% of control activity at 10uM
- TNIK: 0.3% of control activity at 10uM
- TNK1: 0.6% of control activity at 10uM
- TNK2 (tyrosine kinase non receptor 2): 0.9% of control activity at 10uM
- TNNI3K: 0.0% of control activity at 10uM
- TTK: 1.4% of control activity at 10uM
- TXK: 1.4% of control activity at 10uM
- ULK1: 0.2% of control activity at 10uM
- ULK2: 0.1% of control activity at 10uM
- ULK3: 8.4% of control activity at 10uM
- YES1: 0.0% of control activity at 10uM
